Gene list: hsa-miR-4655-5p
Species: Homo sapiens
Database: Enrichr library TargetScan microRNA 2017
Set type: predicted targets of a microRNA
Resource: http://www.targetscan.org/

Genes (483):
HCN3, MYBBP1A, MID1, CRTC1, B3GALT6, PRICKLE2, GMPPB, EHMT1, SYDE1, CES2, FBXO6, MAP1LC3A, NRBP2, TMEM200A, ITGAX, RTL5, PREPL, HOXB3, TMEM45B, RASD1, CMIP, NOTCH1, RUNX1T1, KLRG1, PLEKHA6,
BARHL1, PLEKHM1, FSTL3, SACK1H, SNX22, ABHD12, ZMIZ1, TRPM2, RIPK1, PSCA, ICMT, CACFD1, PIK3CD, VAT1L, PRR34, CAMSAP1, KIRREL2, ABCC3, INTS3, DNAJB12, PHKG2, TSLIG3A, SLC12A5, SRGAP3, CTXN1,
F7, PPIB, FBRS, SOX9, JAM3, LIMD1, TNNI2, VGLL4, EHD2, IGSF9B, ATXN7, CCDC27, CIMAP1D, TTYH2, LRRC4B, AURKA, PXMP4, GIGYF1, LRRC46, APOL4, CNR1, MTFR1L, SDHAF1, BCL9L, DAB2IP,
KIF1A, BAG5, FGF5, TAF1C, RNF187, PAIP2B, CASC3, CLSTN1, ARIH1, ABR, PIP5K1C, CHST8, ECE1, ARHGAP39, DCUN1D3, SLC38A12, SOX2, MTR, CHMP6, SH2D5, PRSS3, APOL1, DIO2, SF1, KIF1C,
XG, L3MBTL3, LPAR2, ATF3, LINC02902, GAS7, FRMPD2, YWHAB, ARHGAP36, SAMHD1, ISYNA1, EXOSC2, MOSPD2, MINK1, ADM2, PDPR, RASA4, GOLGA3, SLC37A2, CTDSP2, ZNF10, SDR16C5, RNF40, SPATA13, CCDC149,
GRK4, ANAPC2, PTPN18, TTC39C, CMTM3, AKAP5, RAVER2, NXPH3, ANTXR1, PTPN21, ATP8B2, XPNPEP1, TACR1, TTPA, CPLX2, RNF2, VIPR2, MRO, TMEM86B, TRAF3, ZNF43, NOTCH2, POU3F1, LTBP2, FNDC4,
UROC1, B4GALNT4, C11orf87, ARHGDIA, ARID5B, ALLC, PTCH2, PSMG3, CDK5R2, PDE4C, SH2D4B, CDCP1, TTC3, ZNF579, COG5, CCNP, ZBED4, PECAM1, MTSS2, TREML4, FBXL16, ELAVL3, TUB, EMB, MN1,
AHCY, PLEKHG1, NAA38, TM2D2, NHERF2, SRC, ZNF618, TC2N, IRS1, ST6GAL2, ZNF512B, DLD, BAIAP2, ACER1, LUZP1, NSMF, LYVE1, ANKH, ESPN, CSNK1D, CCDC60, KLHL29, ARID3B, SLC25A23, RAB11B,
CNTFR, BMERB1, KATNIP, CCDC170, RBPJL, ZSWIM2, FAM228A, SHROOM2, CCDC120, DNM2, IKZF2, PRXL2B, MAGI2, BCL11B, TMEM229B, C19orf25, ZNF260, ADARB1, FASTKD2, SPG11, TMEM184A, RAB22A, SEMA3G, NCLN, KCNJ5-AS1,
AP5Z1, FAF2, MVB12B, MLEC, AMOTL1, RGS3, IGFBP5, FOXL2, ANKRD28, FAM78A, PPP1R1B, FAM216B, EIF2AK1, ONECUT2, ARRB1, VDR, DDAH1, NKX2-5, TIAM1, NANOS2, LIMD2, C1orf198, FAM32A, INPP1, BTBD9,
METTL16, ZC3H7B, SELENOW, ANKS1A, CALM3, PARD6G, CNGB1, ZBTB46, LUZP4, SIGMAR1, GNA15, ACBD4, HCN2, MVD, SEMA6C, BPTF, HTR4, TIMM10B, DOT1L, PCBP2, SLC25A35, LMTK2, SLA, C2CD4C, SLC12A7,
STAC2, TBX1, DENR, CLN5, TMEM215, ENO1, F8, IRAG1, SEPTIN6, REEP4, TMEM250, KCTD2, FBXL3, DIPK2B, NPTX1, MKNK2, TOMM40, NEURL1B, PIP4K2B, SLC24A1, EGR3, ANK1, UNC13D, SC5D, FAM194C,
FECH, CCDC106, CACNG2, TRMT5, TMEM181, ZNF516, ETV7, EXOC4, ZNF780B, SLC46A1, TMEM268, ZDHHC20, KSR1, HPD, PPP1R13B, POLR3H, CACNA1E, EXTL1, SKIDA1, MYOZ3, GNG7, NT5C, CCDC141, TESK2, PLIN4,
SLC1A4, MGRN1, TIMP2, CCDC88C, ADAMTS4, SHISA7, IL1RAP, TMEM63C, ARHGEF17, GPR68, TOR4A, MSTO1, UBTD1, RAB3D, MYORG, KDM4B, ERC1, KCNN1, RUNX1, LZTS1, NATD1, SVOP, LINC03040, SMURF1, LYRM7,
BOK, REPIN1, PPME1, RBMS2, NTN1, UBE2QL1, CENPP, FBXO36, STX18, ZNF320, TNS3, KRT86, TRIP13, TAB1, HIP1R, APOL3, CAMK2B, WDR37, PDXK, MEF2C, PAFAH1B1, NXF1, TMEM43, MMP25, KSR2,
MYLK4, TICAM1, NCOA7, SYT12, SLC8A2, CACNA2D4, TOM1L2, CCND1, PREX1, PARP16, SMAD3, COL5A1, C1QTNF8, POGK, CCNL2, HABP2, ARFRP1, IRF6, TLR6, SLC11A2, PLCB4, MICALL1, PSAPL1, TMEM231, PLEKHG4B,
CISD3, CORO2A, PPARGC1B, GIT2, GPR108, TMEM119, TMEM132E, PTBP1, ZNF317, MRI1, P4HTM, RNGTT, WNT8B, HIPK2, CABP5, STXBP1, AMOTL2, USP36, ZCCHC4, KDELR1, B3GNT7, VWA1, SUGP2, OPA3, IGF1R,
SNX29, TK2, TRIM35, DCLK2, TMEM132E-DT, PLK1, PTGFRN, KLF16, FMNL3, VGLL3, OLFML2A, CACNA1C, TWIST2, ERP44, IGFBP3, KY, CD81, MIDN, FRMD4A, MAF1, SUZ12, CDHR1, MIER2, KCTD7, NBEAL2,
GPC1, CST3, STEAP3, RAB1B, FAM187B, ZNF619, OLFM1, CNTLN, SP1, CFAP410, KRT32, PNPLA5, SLC1A7, RNF215, FZR1, GOT2, CLCN6, GNA12, ZG16, KRTAP5-8, AKAP7, ABLIM2, FOXP3, FAM3A, CCAR2,
BICRAL, ADARB2, STK40, MYO18B, CLYBL, RPL18A, ARL10, REM2
